Organism: Candida albicans SC5314
Source: Gene Ontology annotations
Aspect: biological process
Evidence codes: IBA biological aspect of ancestor; IEA electronic annotation

Genes annotated directly (3):
- CAALFM_C504720CA (GTP cyclohydrolase I): acts upstream of or within, IEA
- FOL1 (trifunctional dihydropteroate synthetase/dihydrohydroxymethylpterin pyrophosphokinase/dihydroneopterin aldolase): involved in, IBA
- DFR1 (dihydrofolate reductase): involved in, IBA

Further genes annotated to more specific terms (7):
- MIS12 (Mis12p)
- SHM1 (glycine hydroxymethyltransferase)
- MIS11 (trifunctional formate-tetrahydrofolate ligase/methenyltetrahydrofolate cyclohydrolase/methylenetetrahydrofolate dehydrogenase)
- CAALFM_C210460CA (methylenetetrahydrofolate reductase (NAD(P)H))
- MET13 (methylenetetrahydrofolate reductase (NAD(P)H))
- CAALFM_C102020WA (5-formyltetrahydrofolate cyclo-ligase)
- SHM2 (glycine hydroxymethyltransferase)

GO term: tetrahydrofolate biosynthetic process
The chemical reactions and pathways resulting in the formation of tetrahydrofolate, 5,6,7,8-tetrahydrofolic acid, a folate derivative bearing additional hydrogens on the pterin group.
Identifier: GO:0046654
Synonyms: tetrahydrofolate anabolism; tetrahydrofolate biosynthesis; tetrahydrofolate formation; tetrahydrofolate synthesis
Parent terms: is a folic acid-containing compound biosynthetic process; is a tetrahydrofolate metabolic process
Child terms with annotated genes: 10-formyltetrahydrofolate biosynthetic process (1); tetrahydrofolate interconversion (7)
